Organism: Danio rerio
Source: FishEnrichr library GO Biological Process 2018
Set type: genes annotated to a Gene Ontology biological process

Genes (31):
- apoa2 (apolipoprotein A-II)
- dnm1a (dynamin 1a)
- dnm1b (dynamin 1b)
- dnm1l (dynamin 1L)
- dnm2a (dynamin 2a)
- dnm3a (dynamin 3a)
- fis1 (fission, mitochondrial 1)
- gdap1 (ganglioside induced differentiation associated protein 1)
- gdap1l1 (ganglioside induced differentiation associated protein 1 like 1)
- mffa (mitochondrial fission factor a)
- mffb (mitochondrial fission factor b)
- mtfp1 (mitochondrial fission process 1)
- mtfr1 (mitochondrial fission regulator 1)
- mtfr1l (mitochondrial fission regulator 1-like)
- mtfr2 (mitochondrial fission regulator 2)
- mul2 (mitochondrial E3 ubiquitin protein ligase 2)
- mxa (myxovirus (influenza) resistance A)
- mxb (myxovirus (influenza) resistance B)
- mxc (myxovirus (influenza virus) resistance C)
- mxd (myxovirus (influenza virus) resistance D)
- mxe (myxovirus (influenza virus) resistance E)
- mxf (myxovirus (influenza virus) resistance F)
- mxg (myxovirus (influenza virus) resistance G)
- opa1 (OPA1 mitochondrial dynamin like GTPase)
- pex11a (peroxisomal biogenesis factor 11 alpha)
- pex11b (peroxisomal biogenesis factor 11 beta)
- sass6 (SAS-6 centriolar assembly protein)
- si:dkey-32e23
- si:dkeyp-110c12
- slc25a46 (solute carrier family 25 member 46)
- tubg1 (tubulin, gamma 1)

Gene list: organelle fission (GO:0048285)
